Organism: Mus musculus
Source: Alliance of Genome Resources curated wild-type expression
Aspect: anatomical structure

Genes expressed here (81):
- Flnc (filamin C, gamma): (TS23, RNA in situ) PMID:21267068
- Zdbf2 (zinc finger, DBF-type containing 2): (TS23, RNA in situ) PMID:21267068
- Dll1 (delta like canonical Notch ligand 1): (TS23, RNA in situ) PMID:21267068
- Obscn (obscurin, cytoskeletal calmodulin and titin-interacting RhoGEF): (TS23, RNA in situ) PMID:21267068
- Ncam1 (neural cell adhesion molecule 1): (TS23, RNA in situ) PMID:21267068
- Mirg (miRNA containing gene): (TS23, RNA in situ) PMID:21267068
- Synpo2l (synaptopodin 2-like): (TS23, RNA in situ) PMID:21267068
- Myl1 (myosin, light polypeptide 1): (TS23, RNA in situ) PMID:21267068
- Myh7b (myosin, heavy chain 7B, cardiac muscle, beta): (TS23, RNA in situ) PMID:21267068
- Pacs2 (phosphofurin acidic cluster sorting protein 2): (TS23, RNA in situ) PMID:21267068
- Gpc1 (glypican 1): (TS23, RNA in situ) PMID:21267068
- Popdc2 (popeye domain containing 2): (TS23, RNA in situ) PMID:21267068
- Musk (muscle, skeletal, receptor tyrosine kinase): (TS23, RNA in situ) PMID:21267068
- Dcx (doublecortin): (TS23, RNA in situ) PMID:21267068
- Myl4 (myosin, light polypeptide 4): (TS23, RNA in situ) PMID:21267068
- Gjd4 (gap junction protein, delta 4): (TS23, RNA in situ) PMID:21267068
- Krtap13-20 (keratin associated protein 13-20): (TS23, RNA in situ) PMID:21267068
- Tbc1d8 (TBC1 domain family, member 8): (TS23, RNA in situ) PMID:21267068
- Paral1 (PPARG activating RBM14 associated lncRNA 1): (TS23, RNA in situ) PMID:21267068
- Ralgps2 (Ral GEF with PH domain and SH3 binding motif 2): (TS23, RNA in situ) PMID:21267068
- Adam12 (ADAM metallopeptidase domain 12): (TS23, RNA in situ) PMID:21267068
- Lpl (lipoprotein lipase): (TS23, RNA in situ) PMID:21267068
- Tceal3 (transcription elongation factor A (SII)-like 3): (TS23, RNA in situ) PMID:21267068
- Chrnb1 (cholinergic receptor nicotinic beta 1 subunit): (TS23, RNA in situ) PMID:21267068
- Parm1 (prostate androgen-regulated mucin-like protein 1): (TS23, RNA in situ) PMID:21267068
- Megf6 (multiple EGF-like-domains 6): (TS23, RNA in situ) PMID:21267068
- Ttn (titin): (TS23, RNA in situ) PMID:21267068
- Asb4 (ankyrin repeat and SOCS box-containing 4): (TS23, RNA in situ) PMID:21267068
- Myh4 (myosin, heavy polypeptide 4, skeletal muscle): (TS23, RNA in situ) PMID:21267068
- Igdcc4 (immunoglobulin superfamily, DCC subclass, member 4): (TS23, RNA in situ) PMID:21267068
- Brpf3 (bromodomain and PHD finger containing, 3): (TS23, RNA in situ) PMID:21267068
- Klhl40 (kelch-like 40): (TS23, RNA in situ) PMID:21267068
- Ahsg (alpha-2-HS-glycoprotein): (TS23, RNA in situ) PMID:21267068
- Lmod3 (leiomodin 3 (fetal)): (TS23, RNA in situ) PMID:21267068
- Kif1b (kinesin family member 1B): (TS23, RNA in situ) PMID:21267068
- Ppm1l (protein phosphatase 1 (formerly 2C)-like): (TS23, RNA in situ) PMID:21267068
- Cited1 (Cbp/p300-interacting transactivator with Glu/Asp-rich carboxy-terminal domain 1): (TS23, RNA in situ) PMID:21267068
- Slc26a7 (solute carrier family 26, member 7): (TS23, RNA in situ) PMID:21267068
- Tnnc2 (troponin C2, fast): (TS23, RNA in situ) PMID:21267068
- Thbs4 (thrombospondin 4): (TS23, RNA in situ) PMID:21267068
- Bin1 (bridging integrator 1): (TS23, RNA in situ) PMID:21267068
- Pnma8b (PNMA family member 8B): (TS23, RNA in situ) PMID:21267068
- Tspan9 (tetraspanin 9): (TS23, RNA in situ) PMID:21267068
- Itgb1bp2 (integrin beta 1 binding protein 2): (TS23, RNA in situ) PMID:21267068
- Dync1i1 (dynein cytoplasmic 1 intermediate chain 1): (TS23, RNA in situ) PMID:21267068
- Nedd4l (neural precursor cell expressed, developmentally down-regulated gene 4-like): (TS23, RNA in situ) PMID:21267068
- Mtcl1 (microtubule crosslinking factor 1): (TS23, RNA in situ) PMID:21267068
- Zfp879 (zinc finger protein 879): (TS23, RNA in situ) PMID:21267068
- Macf1 (microtubule-actin crosslinking factor 1): (TS23, RNA in situ) PMID:21267068
- Cd82 (CD82 antigen): (TS23, RNA in situ) PMID:21267068
- Klhl31 (kelch-like 31): (TS23, RNA in situ) PMID:21267068
- Gfy (golgi-associated olfactory signaling regulator): (TS23, RNA in situ) PMID:21267068
- Hoxa11 (homeobox A11): (TS21, knock-in reporter) PMID:31320650
- Rbm20 (RNA binding motif protein 20): (TS23, RNA in situ) PMID:21267068
- Fst (follistatin): (TS23, RNA in situ) PMID:21267068
- Htra1 (HtrA serine peptidase 1): (TS23, RNA in situ) PMID:21267068
- Hs6st1 (heparan sulfate 6-O-sulfotransferase 1): (TS23, RNA in situ) PMID:21267068
- Smpx (small muscle protein, X-linked): (TS23, RNA in situ) PMID:21267068
- Myl3 (myosin, light polypeptide 3): (TS23, RNA in situ) PMID:21267068
- Myf5 (myogenic factor 5): (TS23, RNA in situ) PMID:21267068
- Traf3ip3 (TRAF3 interacting protein 3): (TS23, RNA in situ) PMID:21267068
- Klhl13 (kelch-like 13): (TS23, RNA in situ) PMID:21267068
- Hipk3 (homeodomain interacting protein kinase 3): (TS23, RNA in situ) PMID:21267068
- Mustn1 (musculoskeletal, embryonic nuclear protein 1): (TS23, RNA in situ) PMID:21267068
- Cxcl12 (C-X-C motif chemokine ligand 12): (TS23, RNA in situ) PMID:21267068
- Hspb3 (heat shock protein family B (small) member 3): (TS23, RNA in situ) PMID:21267068
- Itih5 (inter-alpha-trypsin inhibitor, heavy chain 5): (TS23, RNA in situ) PMID:21267068
- Pdgfa (platelet derived growth factor, alpha): (TS23, RNA in situ) PMID:21267068
- Exo1 (exonuclease 1): (TS23, RNA in situ) PMID:21267068
- Hspb2 (heat shock protein family B (small) member 2): (TS23, RNA in situ) PMID:21267068
- Mymx (myomixer, myoblast fusion factor): (TS23, RNA in situ) PMID:21267068
- Phlda1 (pleckstrin homology like domain, family A, member 1): (TS23, RNA in situ) PMID:21267068
- Mospd1 (motile sperm domain containing 1): (TS23, RNA in situ) PMID:21267068
- Ufsp1 (UFM1-specific peptidase 1): (TS23, RNA in situ) PMID:21267068
- Nrk (Nik related kinase): (TS23, RNA in situ) PMID:21267068
- Myh3 (myosin, heavy polypeptide 3, skeletal muscle, embryonic): (TS23, RNA in situ) PMID:21267068
- Csrp3 (cysteine and glycine-rich protein 3): (TS23, RNA in situ) PMID:21267068
- Fgfr4 (fibroblast growth factor receptor 4): (TS23, RNA in situ) PMID:21267068
- Art1 (ADP-ribosyltransferase 1): (TS23, RNA in situ) PMID:21267068
- Rtl3 (retrotransposon Gag like 3): (TS23, RNA in situ) PMID:21267068
- Lpar4 (lysophosphatidic acid receptor 4): (TS23, RNA in situ) PMID:21267068

Structure: forearm rest of mesenchyme
Identifier: EMAPA:18431
Parent terms: part of forearm mesenchyme
